Organism: Escherichia coli K-12
Source: Gene Ontology annotations
Aspect: biological process
Evidence codes: IBA biological aspect of ancestor; IDA direct assay; IEA electronic annotation

Genes annotated directly (6):
- usg (putative semialdehyde dehydrogenase Usg): involved in, IBA
- asd (aspartate-semialdehyde dehydrogenase): involved in, IDA PMID:11368768; IEA; IBA
- dapF (diaminopimelate epimerase): involved in, IEA; IBA
- dapE (succinyl-diaminopimelate desuccinylase): involved in, IEA; IBA
- lysA (diaminopimelate decarboxylase): involved in, IEA; IBA
- dapD (tetrahydrodipicolinate succinylase): acts upstream of or within, IDA PMID:6365916 | involved in, IEA; IBA

Genes annotated directly: involved in, IEA (4):
- lysR (DNA-binding transcriptional dual regulator LysR)
- dapB (4-hydroxy-tetrahydrodipicolinate reductase)
- lysC (aspartate kinase III)
- dapA (4-hydroxy-tetrahydrodipicolinate synthase)

GO term: L-lysine biosynthetic process
The chemical reactions and pathways resulting in the formation of L-lysine, 2,6-diaminohexanoic acid.
Identifier: GO:0009085
Synonyms: lysine anabolism; lysine biosynthesis; lysine formation; lysine synthesis
Parent terms: is a aspartate family amino acid biosynthetic process
